# NAD+-protein-histidine ADP-ribosyltransferase activity

Organism: Mus musculus
Source: Gene Ontology annotations
Aspect: molecular function
Evidence codes: IEA electronic annotation; ISO sequence orthology; ISS sequence or structural similarity

Catalysis of the reaction: L-histidyl-[protein] + NAD+ = H+ + Nt-(ADP-D-ribosyl)-L-histidyl-[protein] + nicotinamide.

Genes annotated directly (1):
- Parp1 (poly (ADP-ribose) polymerase family, member 1): enables, ISS; IEA; ISO

Identifier: GO:0140815
Parent terms: is a NAD+-protein mono-ADP-ribosyltransferase activity
